mmu-miR-335-5p
Mus musculus, DIANA-TarBase v9

Targets supported by HITS-CLIP (278):
Actr2, Adam19, Adgrl2, Aebp2, Ahctf1, Akap6, Akirin2, Akt3, Anapc4, Ankhd1, Ankrd50, Ano6, Ap1s1, Ap3s1, Arhgap21, Arid2, Arid3b, Arid5a, Arpc5l, Asb1, Ash1l, Atf7, Atp1b1, Atp2c1, Atp5f1a,
Atrn, Bahd1, Baz1a, Bcl2l2, Bnc2, Bub1, Cacna2d1, Calm1, Calu, Caml, Cand1, Caprin1, Cbx1, Ccar1, Ccdc80, Ccndbp1, Ccny, Cdc42bpa, Cdyl, Cep350, Cers6, Cfl1, Chd9, Chfr, Chpf2,
Clic4, Cnot1, Col3a1, Crkl, Crls1, Ctnnd1, Cul4b, Dbi, Dcbld2, Dcun1d3, Degs1, Dennd6a, Derl1, Dhx33, Dip2c, Dnajb14, Dst, Dusp7, Ebag9, Ecpas, Eea1, Efr3a, Eif3a, Eif4g2, Elovl6,
Esf1, Etv5, Ext1, Eya4, Fam107b, Fam91a1, Fbxl14, Fbxw11, Fem1b, Fmn1, Fmnl3, Fmr1, Fnip1, Foxo3, Fxr1, Golga4, Golm2, Gspt1, Herc1, Herc2, Herc4, Hmgcr, Hmgn3, Hmgxb4, Hnrnpu,
Hspd1, Huwe1, Ifitm10, Ikzf4, Inhba, Insig2, Ints6, Ipo13, Ireb2, Jade1, Kdm5a, Kifap3, Klf3, Kpna3, Kpnb1, Ktn1, Larp1, Lipa, Lmo7, Lmod3, Lrpprc, Lrrc4, Mafk, Maml1, Maml3,
Map2k3, Map3k2, Mapk7, Mbnl1, Mdn1, Med13, Mia3, Mkln1, Mprip, Mrc2, Msl2, Mtdh, Mtf2, Myh3, Naa15, Ndfip1, Ndufa3, Nek7, Nfat5, Nipbl, Nipsnap2, Nisch, Nrdc, Nup50, Olfml3,
Opa1, Orc5, Osbpl8, Pag1, Pank3, Pbrm1, Pcdh19, Pcnx1, Pds5b, Phf12, Phlpp2, Pigg, Pign, Pik3c3, Pikfyve, Plaa, Plk2, Postn, Ppme1, Ppp6r3, Prkar1a, Proser1, Psd3, Psmd1, Ptp4a2,
Ptpn11, Pygo2, Qser1, Rad21, Rad23b, Rad54l2, Ralgapb, Rangap1, Rap1gds1, Rb1, Rb1cc1, Rbm24, Rbm6, Rc3h1, Ripk2, Rnf141, Rock1, Rtn4, Samd4, Sbf2, Sel1l, Selenof, Sema6a, Septin11, Septin7,
Setdb1, Sf3b1, Sgk3, Skil, Slc33a1, Slc44a1, Slf2, Smad4, Smarcd1, Smpd4, Snw1, Socs5, Sos1, Spart, Sptan1, Ssh2, Stag2, Stim2, Strn3, Supt6, Tanc2, Tardbp, Tcp11l2, Tet2, Tgfbr1,
Thoc2, Tmeff1, Tmod1, Tnpo1, Tnpo3, Tnrc6b, Tom1l2, Tpp2, Tpr, Trp53inp1, Tspan3, Ttbk2, Ttc17, Ttn, Uba3, Ubap1, Ubap2l, Ube2n, Ube2o, Ube2r2, Ubfd1, Ubqln1, Ubr3, Urb2, Usp24,
Usp34, Usp7, Utrn, Vars1, Vezf1, Virma, Vps13c, Vps36, Vps54, Wapl, Washc4, Wdr26, Wdr43, Xpo1, Ylpm1, Yod1, Ywhaz, Zbtb20, Zbtb39, Zc3h13, Zfand6, Zfhx3, Zfp326, Zfp644, Zfp866,
Zfp91, Zhx1, Zmpste24
